FARP1-AS1
Homo sapiens, Enrichr library lncHUB lncRNA Co-Expression

Set type: genes whose expression correlates most with the named gene across public RNA-seq samples
Resource: https://amp.pharm.mssm.edu/lnchub/

Genes (100):
- KCNG2 (potassium voltage-gated channel modifier subfamily G member 2)
- CRYL1 (crystallin lambda 1)
- GLMP (glycosylated lysosomal membrane protein)
- CABLES1 (Cdk5 and Abl enzyme substrate 1)
- LNP1 (leukemia NUP98 fusion partner 1)
- OCA2 (OCA2 melanosomal transmembrane protein)
- ACCSL (1-aminocyclopropane-1-carboxylate synthase homolog (inactive) like)
- PARVB (parvin beta)
- ABHD14B (abhydrolase domain containing 14B)
- DBNDD1 (dysbindin domain containing 1)
- GYPC (glycophorin C (Gerbich blood group))
- VPS18 (VPS18 core subunit of CORVET and HOPS complexes)
- SYDE1 (synapse defective Rho GTPase activating protein 1)
- HSD17B14 (hydroxysteroid 17-beta dehydrogenase 14)
- ST6GALNAC2 (ST6 N-acetylgalactosaminide alpha-2,6-sialyltransferase 2)
- PPP1R37 (protein phosphatase 1 regulatory subunit 37)
- TRPM1 (transient receptor potential cation channel subfamily M member 1)
- RAB17 (RAB17, member RAS oncogene family)
- PTDSS2 (phosphatidylserine synthase 2)
- SCARF2 (scavenger receptor class F member 2)
- ABCB5 (ATP binding cassette subfamily B member 5)
- AMDHD2 (amidohydrolase domain containing 2)
- FNDC10 (fibronectin type III domain containing 10)
- FAM234A (family with sequence similarity 234 member A)
- EXTL1 (exostosin like glycosyltransferase 1)
- MLANA (melan-A)
- HSPB2 (heat shock protein family B (small) member 2)
- GPR143 (G protein-coupled receptor 143)
- PPT2 (palmitoyl-protein thioesterase 2)
- CNPPD1 (cyclin Pas1/PHO80 domain containing 1)
- ARSG (arylsulfatase G)
- CA14 (carbonic anhydrase 14)
- EXOC3 (exocyst complex component 3)
- CRTAP (cartilage associated protein)
- PAX3 (paired box 3)
- TBC1D16 (TBC1 domain family member 16)
- MITF (melanocyte inducing transcription factor)
- WDR81 (WD repeat domain 81)
- GAPDHS (glyceraldehyde-3-phosphate dehydrogenase, spermatogenic)
- TSPAN4 (tetraspanin 4)
- ELFN1 (extracellular leucine rich repeat and fibronectin type III domain containing 1)
- SLC24A5 (solute carrier family 24 member 5)
- METTL9 (methyltransferase 9, His-X-His N1(pi)-histidine)
- HS1BP3 (HCLS1 binding protein 3)
- HEXIM2 (HEXIM P-TEFb complex subunit 2)
- CEMP1 (cementum protein 1)
- TMEM200C (transmembrane protein 200C)
- HPS1 (HPS1 biogenesis of lysosomal organelles complex 3 subunit 1)
- HACL2 (2-hydroxyacyl-CoA lyase 2)
- C16orf96 (chromosome 16 open reading frame 96)
- AAR2 (AAR2 splicing factor)
- RENBP (renin binding protein)
- ALX1 (ALX homeobox 1)
- SOX1 (SRY-box transcription factor 1)
- DRC4 (dynein regulatory complex subunit 4)
- TRAPPC9 (trafficking protein particle complex subunit 9)
- STK24 (serine/threonine kinase 24)
- PNMA3 (PNMA family member 3)
- CLCN7 (Cl-/H+ antiporter 7)
- FZD9 (frizzled class receptor 9)
- VAT1 (vesicle amine transport 1)
- FN3K (fructosamine 3 kinase)
- CTSF (cathepsin F)
- HSPB2-C11orf52 (HSPB2-C11orf52 readthrough (NMD candidate))
- CAPN3 (calpain 3)
- WTIP (WT1 interacting protein)
- CTNS (cystinosin, lysosomal cystine transporter)
- SLC7A4 (solute carrier family 7 member 4)
- FAM53B (family with sequence similarity 53 member B)
- AGPAT1 (1-acylglycerol-3-phosphate O-acyltransferase 1)
- NAGLU (N-acetyl-alpha-glucosaminidase)
- RAB38 (RAB38, member RAS oncogene family)
- ZNF768 (zinc finger protein 768)
- MAP3K11 (mitogen-activated protein kinase kinase kinase 11)
- PSKH1 (protein serine kinase H1)
- FARP1 (FERM, ARH/RhoGEF and pleckstrin domain protein 1)
- SUFU (SUFU negative regulator of hedgehog signaling)
- GHDC (GH3 domain containing)
- PNMA6A (PNMA family member 6A)
- NFKBIL1 (NFKB inhibitor like 1)
- UBAC2 (UBA domain containing 2)
- GLB1L (galactosidase beta 1 like)
- LGI3 (leucine rich repeat LGI family member 3)
- CCDC140 (CCDC140 long non-coding RNA)
- ST3GAL4 (ST3 beta-galactoside alpha-2,3-sialyltransferase 4)
- LRMDA (leucine rich melanocyte differentiation associated)
- C10orf90 (chromosome 10 open reading frame 90)
- TFAP2A (transcription factor AP-2 alpha)
- PMEL (premelanosome protein)
- PKNOX2 (PBX/knotted 1 homeobox 2)
- LRRN4CL (LRRN4 C-terminal like)
- TSPAN10 (tetraspanin 10)
- AP5B1 (adaptor related protein complex 5 subunit beta 1)
- DHRS12 (dehydrogenase/reductase 12)
- SOX10 (SRY-box transcription factor 10)
- TYRP1 (tyrosinase related protein 1)
- SNX8 (sorting nexin 8)
- TMEM115 (transmembrane protein 115)
- SPATA20 (spermatogenesis associated 20)
- AMBRA1 (autophagy and beclin 1 regulator 1)
